# Ptw-pp1 complex pp1alpha-96a variant (PTW-PP1ALPHA-96A)

Organism: Drosophila melanogaster
Source: FlyBase gene groups

Members (4):
Wdr82 CG12104 PNUTS Pp1alpha-96A

Identifier: FBgg0002148
Parent terms: subgroup of Ptw-pp1 phosphatase complexes (PTWP)
